microRNA set: RTKN
Species: Homo sapiens
Database: miEAA, NPInter precursor

microRNAs (2):
- hsa-mir-1296
- hsa-mir-6766
